Gene set: Abnormal Palate Morphology MP:0003755
Species: Mus musculus
Database: Enrichr library MGI Mammalian Phenotype Level 4 2024
Set type: genes associated with a phenotype
Resource: http://www.informatics.jax.org/

Genes (28):
Fgf10 Ednra Tbx1 Msx1 Sostdc1 Apaf1 Tiparp Satb2 Fgfr2 Nosip Krt5 Tshz1 Csgalnact1 Otx2 Ift27 Sim2 Gdf11 Dlx5 ZNF234 Pcsk5 Sp8 Rpgrip1l Hic1 Arid5b Dlx6
Csrnp1 Rax Tll1
